microRNA set: SOX9
Species: Homo sapiens
Database: miEAA, NPInter mature

microRNAs (54):
- hsa-miR-1253
- hsa-miR-4311
- hsa-miR-29b-1-5p
- hsa-miR-548f-3p
- hsa-miR-3140-3p
- hsa-miR-629-3p
- hsa-miR-639
- hsa-miR-589-3p
- hsa-miR-641
- hsa-miR-19a-3p
- hsa-miR-200a-3p
- hsa-miR-3119
- hsa-miR-15b-5p
- hsa-miR-577
- hsa-miR-592
- hsa-miR-524-3p
- hsa-miR-922
- hsa-miR-421
- hsa-miR-548a-3p
- hsa-miR-33a-3p
- hsa-miR-525-3p
- hsa-miR-369-3p
- hsa-miR-3148
- hsa-miR-548g-3p
- hsa-miR-548b-3p
- hsa-miR-425-3p
- hsa-miR-374b-3p
- hsa-miR-141-3p
- hsa-miR-33b-3p
- hsa-miR-1276
- hsa-miR-374a-3p
- hsa-miR-409-3p
- hsa-miR-582-3p
- hsa-miR-520d-3p
- hsa-miR-4327
- hsa-miR-4252
- hsa-miR-4276
- hsa-miR-3121-3p
- hsa-miR-875-3p
- hsa-miR-129-5p
- hsa-miR-19b-1-5p
- hsa-miR-599
- hsa-miR-583
- hsa-miR-1468-5p
- hsa-miR-3163
- hsa-miR-338-3p
- hsa-miR-570-3p
- hsa-miR-548x-3p
- hsa-miR-203a-3p
- hsa-miR-539-5p
- hsa-miR-600
- hsa-miR-548e-3p
- hsa-miR-145-3p
- hsa-miR-105-3p
